Organism: Homo sapiens
Source: Enrichr library Rare Diseases GeneRIF Gene Lists
Set type: genes associated with a disease
Resource: https://www.ncbi.nlm.nih.gov/gene/about-generif

Genes (13):
- ACO2 (aconitase 2)
- APTX (aprataxin)
- DDC (dopa decarboxylase)
- DLD (dihydrolipoamide dehydrogenase)
- FOXG1 (forkhead box G1)
- HPRT1 (hypoxanthine phosphoribosyltransferase 1)
- LRRK2 (leucine rich repeat kinase 2)
- NKX2-1 (NK2 homeobox 1)
- PNKD (PNKD metallo-beta-lactamase domain containing)
- PRRT2 (proline rich transmembrane protein 2)
- TWNK (twinkle mtDNA helicase)
- UQCRQ (ubiquinol-cytochrome c reductase complex III subunit VII)
- WARS2 (tryptophanyl tRNA synthetase 2, mitochondrial)

Set: Athetosis
